GJC1
Homo sapiens, miEAA, miRTarBase mature

microRNAs (44):
- hsa-miR-5697
- hsa-miR-4722-5p
- hsa-miR-562
- hsa-miR-4293
- hsa-miR-1273c
- hsa-miR-665
- hsa-miR-150-5p
- hsa-miR-498-5p
- hsa-miR-4793-3p
- hsa-miR-4279
- hsa-miR-4537
- hsa-miR-6499-3p
- hsa-miR-6086
- hsa-miR-508-5p
- hsa-miR-6814-5p
- hsa-miR-6840-3p
- hsa-miR-630
- hsa-miR-4714-3p
- hsa-miR-6727-3p
- hsa-miR-4722-3p
- hsa-miR-23a-5p
- hsa-miR-5089-5p
- hsa-miR-6506-5p
- hsa-miR-6516-5p
- hsa-miR-6742-3p
- hsa-miR-658
- hsa-miR-4695-5p
- hsa-miR-1976
- hsa-miR-5708
- hsa-miR-6720-5p
- hsa-miR-7-5p
- hsa-miR-377-5p
- hsa-miR-4768-3p
- hsa-miR-455-3p
- hsa-miR-25-5p
- hsa-miR-619-5p
- hsa-miR-1228-3p
- hsa-miR-23b-5p
- hsa-miR-6747-3p
- hsa-miR-671-3p
- hsa-miR-6512-3p
- hsa-miR-5571-5p
- hsa-miR-7703
- hsa-miR-766-3p
